Organism: Homo sapiens
Source: Gene Ontology annotations
Aspect: biological process
Evidence codes: IDA direct assay

Genes annotated directly (1):
- SETMAR (SET and mariner transposase domain methyltransferase): involved in, IDA PMID:20620605

Further genes annotated to more specific terms (78):
- NDC80 (NDC80 kinetochore complex component)
- BUB3 (BUB3 mitotic checkpoint protein)
- BIRC5 (baculoviral IAP repeat containing 5)
- TTK (TTK protein kinase)
- ZWINT (ZW10 interacting kinetochore protein)
- TRIR (telomerase RNA component interacting RNase)
- HNRNPC (heterogeneous nuclear ribonucleoprotein C)
- HASPIN (histone H3 associated protein kinase)
- MAD1L1 (mitotic arrest deficient 1 like 1)
- ZNF207 (zinc finger protein 207)
- SRC (SRC proto-oncogene, non-receptor tyrosine kinase)
- ATM (ATM serine/threonine kinase)
- PML (PML nuclear body scaffold)
- USP44 (ubiquitin specific peptidase 44)
- CTC1 (CST telomere replication complex component 1)
- CDC20 (cell division cycle 20)
- ZW10 (zw10 kinetochore protein)
- SLX1A (structure-specific endonuclease subunit SLX1A)
- NBN (nibrin)
- RTEL1 (regulator of telomere elongation helicase 1)
- SMG6 (SMG6 nonsense mediated mRNA decay factor)
- ACD (ACD shelterin complex subunit and telomerase recruitment factor)
- ZWILCH (zwilch kinetochore protein)
- RAD50 (RAD50 double strand break repair protein)
- TERF2IP (TERF2 interacting protein)
- PLK1 (polo like kinase 1)
- TENT4B (terminal nucleotidyltransferase 4B)
- SPDL1 (spindle apparatus coiled-coil protein 1)
- TPR (translocated promoter region, nuclear basket protein)
- MAD2L1 (mitotic arrest deficient 2 like 1)
- MCRS1 (microspherule protein 1)
- EXOSC10 (exosome component 10)
- NUF2 (NUF2 component of NDC80 kinetochore complex)
- SPC25 (SPC25 component of NDC80 kinetochore complex)
- TERF1 (telomeric repeat binding factor 1)
- TERF2 (telomeric repeat binding factor 2)
- TRIP13 (thyroid hormone receptor interactor 13)
- PIF1 (PIF1 5'-to-3' DNA helicase)
- DCP2 (decapping mRNA 2)
- PARP1 (poly(ADP-ribose) polymerase 1)
- SMARCA5 (SNF2 related chromatin remodeling ATPase 5)
- ESPL1 (extra spindle pole bodies like 1, separase)
- NAT10 (N-acetyltransferase 10)
- KLHL22 (kelch like family member 22)
- CTPS1 (CTP synthase 1)
- HNRNPU (heterogeneous nuclear ribonucleoprotein U)
- KNTC1 (kinetochore associated 1)
- PINX1 (PIN2 (TERF1) interacting telomerase inhibitor 1)
- BUB1 (BUB1 mitotic checkpoint serine/threonine kinase)
- XRN1 (5'-3' exoribonuclease 1)
- WAPL (WAPL cohesin release factor)
- IK (IK cytokine)
- HNRNPA1 (heterogeneous nuclear ribonucleoprotein A1)
- TP53 (tumor protein p53)
- RAD21 (RAD21 cohesin complex component)
- GNL3L (G protein nucleolar 3 like)
- APC (APC regulator of Wnt signaling pathway)
- PARP3 (poly(ADP-ribose) polymerase family member 3)
- EP300 (EP300 lysine acetyltransferase)
- TEN1 (TEN1 subunit of CST complex)
- NAA10 (N-alpha-acetyltransferase 10, NatA catalytic subunit)
- TINF2 (TERF1 interacting nuclear factor 2)
- FBXO5 (F-box protein 5)
- TEX14 (testis expressed 14, intercellular bridge forming factor)
- TNKS2 (tankyrase 2)
- BAZ1B (bromodomain adjacent to zinc finger domain 1B)
- MAD2L2 (mitotic arrest deficient 2 like 2)
- SPC24 (SPC24 component of NDC80 kinetochore complex)
- ATRX (ATRX chromatin remodeler)
- ERCC4 (ERCC excision repair 4, endonuclease catalytic subunit)
- ERCC1 (ERCC excision repair 1, endonuclease non-catalytic subunit)
- CENPF (centromere protein F)
- POT1 (protection of telomeres 1)
- SLX4 (SLX4 structure-specific endonuclease subunit)
- BUB1B (BUB1 mitotic checkpoint serine/threonine kinase B)
- STN1 (STN1 subunit of CST complex)
- TNKS (tankyrase)
- XRCC1 (X-ray repair cross complementing 1)

GO term: negative regulation of chromosome organization
Any process that stops, prevents or reduces the frequency, rate or extent of chromosome organization.
Identifier: GO:2001251
Synonyms: negative regulation of chromosome organisation
Parent terms: is a negative regulation of organelle organization; is a regulation of chromosome organization
Regulates: negatively regulates chromosome organization
Child terms with annotated genes: negative regulation of telomere maintenance (38); negative regulation of sister chromatid segregation (32); negative regulation of sister chromatid cohesion (6); negative regulation of chromosome condensation (4)
